Organism: Homo sapiens
Source: Rat Genome Database disease ontology annotations
Evidence codes: EXP inferred from experiment

Genes annotated directly (1):
- POMC (proopiomelanocortin): EXP from CTD PMID:19533139

Disease: Sacroiliitis
Inflammation of the SACROILIAC JOINT. It is characterized by lower back pain, especially upon walking, fever, UVEITIS; PSORIASIS; and decreased range of motion. Many factors are associated with and cause sacroiliitis including infection; injury to spine, lower back, and pelvis; DEGENERATIVE ARTHRITIS; and pregnancy.
Identifier: DOID:9006570
Synonyms: pyogenic sacroiliitis; septic sacroiliitis
Parent terms: is a arthritis
